DAL80 (Dal80p)
Saccharomyces cerevisiae, TFLink, small-scale evidence

Targets (25):
- DAL80 (Dal80p): tag visualisation by enzyme assay,tag visualisation by fluorescence [Yeastract]; PMID 7899075, 26967983, 24170807
- CAR1 (arginase): northern blot [Yeastract]; PMID 1944286, 24170807
- PEP4 (proteinase A): northern blot [Yeastract]; PMID 9287023, 24170807
- GDH3 (glutamate dehydrogenase (NADP(+)) GDH3): northern blot [Yeastract]; PMID 10392447, 24170807
- GAP1 (amino acid permease GAP1): array technology/partial DNA sequence identification by hybridization,experimental interaction detection,northern blot [Yeastract]; PMID 29782489, 10392447, 24170807, 8416910, 21246356
- CAN1 (arginine permease CAN1): array technology/partial DNA sequence identification by hybridization,chromatin immunoprecipitation assay,electrophoretic mobility shift assay,northern blot [GTRD,Yeastract]; PMID 8376332, 27924024, 24170807, 10392447, 8416910
- VSB1 (Vsb1p): northern blot [Yeastract]; PMID 10392447, 24170807
- GDH1 (glutamate dehydrogenase (NADP(+)) GDH1): northern blot [Yeastract]; PMID 1944286, 24170807
- DAL4 (allantoin permease): array technology/partial DNA sequence identification by hybridization,northern blot [Yeastract]; PMID 8416910, 10392447, 24170807, 21246356
- GAT1 (Gat1p): array technology/partial DNA sequence identification by hybridization,chromatin immunoprecipitation assay,northern blot [GTRD,Yeastract]; PMID 27924024, 10392447, 24170807, 19380492, 8622686
- GZF3 (Gzf3p): array technology/partial DNA sequence identification by hybridization,northern blot [Yeastract]; PMID 9171383, 10392447, 24170807, 21246356
- GPT2 (bifunctional glycerol-3-phosphate/glycerone-phosphate O-acyltransferase GPT2): array technology/partial DNA sequence identification by hybridization,chromatin immunoprecipitation assay,northern blot [Yeastract]; PMID 10392447, 19380492, 8622686, 24170807
- DAL2 (allantoicase): array technology/partial DNA sequence identification by hybridization,northern blot [Yeastract]; PMID 3915539, 10392447, 24170807, 21246356
- PUT1 (proline dehydrogenase): array technology/partial DNA sequence identification by hybridization,northern blot [Yeastract]; PMID 8416910, 24170807, 21246356
- UGA4 (Uga4p): array technology/partial DNA sequence identification by hybridization,chromatin immunoprecipitation assay,electrophoretic mobility shift assay,enzymatic study,northern blot,quantitative reverse transcription pcr,reverse transcription pcr,tag visualisation by enzyme assay [GTRD,Yeastract]; PMID 29058647, 2653828, 8376332, 22282516, 10713424, 9171383 and 9 more
- PUT2 (1-pyrroline-5-carboxylate dehydrogenase): northern blot [Yeastract]; PMID 8416910, 24170807
- UGA1 (4-aminobutyrate transaminase): chromatin immunoprecipitation assay,northern blot,quantitative reverse transcription pcr,tag visualisation by enzyme assay [Yeastract]; PMID 29058647, 22282516, 1944286, 24170807, 7899074, 8416910
- YHI9 (Yhi9p): northern blot [Yeastract]; PMID 10392447, 24170807
- DAL7 (malate synthase DAL7): array technology/partial DNA sequence identification by hybridization,electrophoretic mobility shift assay,northern blot [Yeastract]; PMID 3915539, 8376332, 1944286, 10392447, 24170807, 10488154 and 1 more
- DAL3 (ureidoglycolate hydrolase): array technology/partial DNA sequence identification by hybridization,chromatin immunoprecipitation assay,electrophoretic mobility shift assay,northern blot,tag visualisation by enzyme assay [GTRD,Yeastract]; PMID 3915539, 8376332, 9171383, 10392447, 27924024, 24170807 and 1 more
- DAL5 (allantoate permease): array technology/partial DNA sequence identification by hybridization,northern blot,reverse transcription pcr [Yeastract]; PMID 19104072, 1944286, 10392447, 24170807, 21246356
- ASP3-1 (asparaginase ASP3-1): northern blot [Yeastract]; PMID 12489124, 24170807
- DUR12 (bifunctional urea carboxylase/allophanate hydrolase): chromatin immunoprecipitation assay,electrophoretic mobility shift assay,northern blot [GTRD,Yeastract]; PMID 24170807, 1944286, 27924024, 8376332
- BAT2 (branched-chain-amino-acid transaminase BAT2): array technology/partial DNA sequence identification by hybridization,northern blot [Yeastract]; PMID 20385592, 10392447, 24170807
- PUT4 (proline permease PUT4): chromatin immunoprecipitation assay,northern blot [GTRD,Yeastract]; PMID 8416910, 27924024, 24170807
